# PMC4790111-NIHMS761377-supplement-2.xlsx-Genesets Danis Et Al1 16-HSC Up

Organism: Homo sapiens
Source: Enrichr library Rummagene signatures
Set type: gene sets mined from supplementary tables of open-access papers
Resource: https://rummagene.com/

Labelled up (356):
ABCA5, ABCG2, ABHD4, ABI2, ACOX1, ACVR1, ADAM9, ADGRG1, ADGRL2, ADGRL4, AGO4, AJUBA, ALDH1A1, ALDH2, ALDH7A1, ALG13, ALOX5AP, AMOT, ANGPT1, ANXA4, ARHGAP21, ARHGAP29, ARHGAP6, ARHGEF11, ARHGEF5,
ARMCX2, ARMCX3, ARMCX5-GPRASP2, ART4, ASAH2, ASB4, ATP2B4, BCL11A, BEX1, BEX2, BEX3, BEX4, BGN, BMPR2, CA2, CACNB2, CADPS2, CALML4, CAND2, CARD10, CAV2, CAVIN2, CBARP, CCL27, CCN1,
CD34, CD81, CD93, CDKN1A, CEBPB, CHAD, CHRNB1, CLCA1, CLDN12, CLU, CMTM7, COBLL1, COL4A1, COL4A2, CPQ, CREM, CRIM1, CRISPLD1, CSNK1E, CSRP2, CTDSPL, CTF1, CTNNAL1, CTNND1, CTSL,
CTSV, CTTN, CTTNBP2NL, CXXC5, DCSTAMP, DLC1, DMWD, DMXL2, DNAJC12, DNAJC6, DNMT3B, DOCK1, DOCK7, DST, DTX3, DUSP3, DUSP6, E2F7, EHD4, EID2, EMP1, ENG, ENO2, ERG, ERRFI1,
ESR1, ETV3, EYA1, F2R, FADS1, FADS3, FBP1, FGD5, FGFR3, FHL1, FKBP9, FLT3, FMNL2, FNBP1L, FOS, FOSB, FRMD4A, FSCN1, FSTL1, FZD3, FZD6, FZD7, GAB1, GAB2, GAB4,
GABARAPL1, GABARAPL3, GAS2L3, GATA2, GCNT1, GCNT2, GJA1, GKAP1, GLIS2, GNAI1, GNB4, GOLM2, GPRASP2, GRB10, GSPT2, GSTM1, GSTM5, GUCY1A1, HACD1, HDGFL3, HECTD2, HEY1, HMGN3, HOOK1, HOXA10,
HOXA9, HOXB5, HSD3B7, HSPA1B, IER3, IFI44, IFITM1, IFITM2, IFITM3, IFT122, IGDCC4, IGF1R, IL18, INHA, IRF6, ITM2A, ITSN1, JAG1, JAM2, JDP2, JUN, KANK2, KIT, KLF10, KLF12,
KLF4, KLF9, KLHL4, LAPTM4B, LARGE1, LBP, LDHB, LMNA, LMO2, LONRF3, LTBP3, LUZP1, MAFF, MAMDC2, MAN2A2, MAP1LC3A, MAP4K3, MARCKSL1, MARVELD2, MDFI, MECOM, MED12L, MEF2C, MEIS1, MMP2,
MMRN1, MN1, MPDZ, MPL, MPZL1, MSRB3, MUC13, MYB, MYCN, MYCT1, MYH10, MYLK, MYO1D, NAP1L3, NCKAP1, NDN, NEO1, NFIX, NINJ1, NLGN2, NPL, NR4A1, NR4A2, NRXN1, NUDT10,
NUDT11, OCRL, OSBPL1A, PAFAH2, PAK1, PAQR8, PARD3B, PBX1, PDK4, PDLIM5, PDZK1IP1, PERP, PF4, PF4V1, PFN2, PI4K2B, PKD2, PKP2, PLA2G4A, PLAGL1, PLCB4, PLCL1, PLS3, PLSCR4, POGK,
PPA1, PPIC, PPP1R9A, PRKAR2B, PRKG1, PROCR, PRTN3, PTGS1, PTPN21, PWWP3B, PYGL, RAB11FIP5, RAB38, RAD18, RAI14, RAMP1, RASL11B, RASSF8, RBP1, RBPMS, RGS1, RHBDF1, RHOB, RHOBTB3, RNF125,
RNF217, RNF24, ROBO4, RORA, RSAD1, RUNX2, SAMD12, SASH1, SCAMP1, SCML2, SDC1, SELENBP1, SEPTIN8, SERPINF1, SESTD1, SGCE, SHANK3, SKI, SLC18A2, SLC22A3, SLC2A10, SLC35D1, SLC35D3, SLC4A7, SLCO4A1,
SMO, SMYD2, SNN, SOCS2, SORD, SPP1, SPRED1, SPRY2, SRC, STAU2, STX3, STXBP4, TACSTD2, TAL1, TAMALIN, TAX1BP3, TCEAL1, TCEAL8, TCEAL9, TGM2, TJP2, TLCD5, TLE2, TMBIM1, TMEM40,
TMEM98, TNFRSF13C, TPTEP2-CSNK1E, TRIB3, TRIM16, TRIM16L, TRIM47, TRIP6, TSC22D1, TSLP, TSPAN3, TSPAN4, TSPAN6, TTC8, TTPA, TUBB6, TWSG1, UNC45B, USP2, USP27X, USP53, VASN, VDR, VEGFA, VEGFC,
VLDLR, VNN1, VWF, ZC3H12C, ZCCHC3, ZNF467

Study: PMC4790111
